Organism: Homo sapiens
Source: Enrichr library Rummagene transcription factors
Set type: gene sets mined from supplementary tables of open-access papers
Resource: https://rummagene.com/

Genes (69):
- ZBTB14 (zinc finger and BTB domain containing 14)
- TTF1 (transcription termination factor 1)
- TCF12 (transcription factor 12)
- PAX4 (paired box 4)
- MYOD1 (myogenic differentiation 1)
- FOXD3 (forkhead box D3)
- MEF2A (myocyte enhancer factor 2A)
- TCF3 (transcription factor 3)
- TFAP4 (transcription factor AP-4)
- HNF1A (HNF1 homeobox A)
- NKX2-5 (NK2 homeobox 5)
- SOX5 (SRY-box transcription factor 5)
- GATA6 (GATA binding protein 6)
- CREB1 (cAMP responsive element binding protein 1)
- STAT5A (signal transducer and activator of transcription 5A)
- ZIC3 (Zic family zinc finger 3)
- POU1F1 (POU class 1 homeobox 1)
- GATA2 (GATA binding protein 2)
- SOAT1 (sterol O-acyltransferase 1)
- CDX2 (caudal type homeobox 2)
- ELK1 (ETS transcription factor ELK1)
- NKX2-2 (NK2 homeobox 2)
- GATA3 (GATA binding protein 3)
- VDR (vitamin D receptor)
- LEF1 (lymphoid enhancer binding factor 1)
- STAT3 (signal transducer and activator of transcription 3)
- SP1 (Sp1 transcription factor)
- ZIC1 (Zic family zinc finger 1)
- SPI1 (Spi-1 proto-oncogene)
- GATA4 (GATA binding protein 4)
- MYB (MYB proto-oncogene, transcription factor)
- LHX3 (LIM homeobox 3)
- RORA (RAR related orphan receptor A)
- SPZ1 (spermatogenic leucine zipper 1)
- ETS1 (ETS proto-oncogene 1, transcription factor)
- ETV4 (ETS variant transcription factor 4)
- NFE2L1 (NFE2 like bZIP transcription factor 1)
- PAX2 (paired box 2)
- RUNX2 (RUNX family transcription factor 2)
- TCF4 (transcription factor 4)
- FOXA2 (forkhead box A2)
- MZF1 (myeloid zinc finger 1)
- ZNF143 (zinc finger protein 143)
- E2F1 (E2F transcription factor 1)
- STAT1 (signal transducer and activator of transcription 1)
- SF1 (splicing factor 1)
- CUX1 (cut like homeobox 1)
- EBF1 (EBF transcription factor 1)
- HNF4A (hepatocyte nuclear factor 4 alpha)
- RFX1 (regulatory factor X1)
- KLF4 (KLF transcription factor 4)
- EGR2 (early growth response 2)
- IRF1 (interferon regulatory factor 1)
- ZBTB6 (zinc finger and BTB domain containing 6)
- RUNX1 (RUNX family transcription factor 1)
- ELF1 (E74 like ETS transcription factor 1)
- CEBPA (CCAAT enhancer binding protein alpha)
- SRY (sex determining region Y)
- USF2 (upstream transcription factor 2, c-fos interacting)
- CBX5 (chromobox 5)
- TP53 (tumor protein p53)
- HOXA3 (homeobox A3)
- TFAP2A (transcription factor AP-2 alpha)
- STAT4 (signal transducer and activator of transcription 4)
- EGR4 (early growth response 4)
- STAT6 (signal transducer and activator of transcription 6)
- GATA1 (GATA binding protein 1)
- PPARG (peroxisome proliferator activated receptor gamma)
- ZEB1 (zinc finger E-box binding homeobox 1)

Gene set: PMC3849178-1752-0509-7-93-S1.xlsx-AP1 d-spamo-res-summary-Unnamed 1 JUN
Study: PMC3849178
